# K48-linked deubiquitinase activity

Organism: Gallus gallus
Source: Gene Ontology annotations
Aspect: molecular function
Evidence codes: IBA biological aspect of ancestor; IEA electronic annotation

Hydrolysis of a ubiquitin unit from a ubiquitinated protein linked via the Lys48 residue of ubiquitin.

Genes annotated directly: enables, IEA (5):
- A0A8V1ALD4
- OTUD7B (OTU deubiquitinase 7B)
- USP13 (ubiquitin specific peptidase 13)
- USP8 (ubiquitin specific peptidase 8)
- YOD1 (YOD1 deubiquitinase)

Genes annotated directly: enables, IEA; IBA (5):
- MINDY1 (MINDY lysine 48 deubiquitinase 1)
- MINDY2 (MINDY lysine 48 deubiquitinase 2)
- MINDY3 (MINDY lysine 48 deubiquitinase 3)
- MINDY4 (MINDY lysine 48 deubiquitinase 4)
- MINDY4B (MINDY family member 4B)

Identifier: GO:1990380
Synonyms: K48-specific deubiquitinase activity; K48-specific deubiquitinating activity; Lys48-specific deubiquitinase activity
Parent terms: is a deubiquitinase activity
